HP_ATYPICAL_SCARRING_OF_SKIN
Homo sapiens, MSigDB 2026.2.Hs, Human Phenotype Ontology

Atypical scarring of skin. Atypically scarred skin . [https://orcid.org/0009-0006-4530-3154]

Exact source: HP:0000987

Members (90):
UROS DST TGM1 SMAD2 PORCN COL12A1 KRT14 TFAP2A CPOX TGFB3 NCSTN KRT5 EBP CREBBP ERCC8 COL3A1 ABCA12 NSDHL CARMIL2 SDR9C7 AEBP1 ATP7A MAP3K7 NTRK1 ASPRV1
LAMA3 ERCC6 TGFBR2 EPHB4 TGFB2 IPO8 NIPAL4 GJB2 RHOA CTSC C1S LIPN ALOX12B COL7A1 C1R ALOXE3 COL6A2 EP300 LRP1 FKBP14 COL5A2 GATA1 B3GALT6 B4GALT7 PLEC
ADAMTSL2 NOTCH3 CYP4F22 OCRL COL6A1 SAT1 CHST14 SLC39A13 SMAD3 TGFBR1 KDF1 LSS FLNA ADA2 TNXB GJB6 LEMD3 LAMB3 PLOD1 LAMC2 APC UROD NLRP1 ADAMTS2 ZNF469
SULT2B1 ITGA6 ITGB4 PDGFRB DSE COL17A1 COL5A1 MMP1 COL1A2 MBTPS2 THBS2 COL1A1 COL6A3 FERMT1 CLDN1
